Organism: Macaca mulatta
Source: Gene Ontology annotations
Aspect: biological process
Further genes annotated only to more specific terms: 1038
Evidence codes: IEA electronic annotation

Genes annotated directly (2):
- INHA (inhibin subunit alpha): involved in, IEA
- PTEN (phosphatase and tensin homolog): involved in, IEA

GO term: negative regulation of cell communication
Any process that decreases the frequency, rate or extent of cell communication. Cell communication is the process that mediates interactions between a cell and its surroundings. Encompasses interactions such as signaling or attachment between one cell and another cell, between a cell and an extracellular matrix, or between a cell and any other aspect of its environment.
Identifier: GO:0010648
Parent terms: is a regulation of cell communication; is a negative regulation of cellular process
Regulates: negatively regulates cell communication
Child terms with annotated genes: negative regulation of signal transduction (1001); negative regulation of cell communication by electrical coupling (1); negative regulation of hormone secretion (26); negative regulation of synaptic transmission (13); negative regulation of transmission of nerve impulse (2); negative regulation of Wnt protein secretion (1)
